Disease: Increased connective tissue
Species: Homo sapiens
Database: DisGeNET, all sources
UMLS: C1866021
Class: Finding

Score 0.1 to 0.3 (16):
- ACTA1 (actin alpha 1, skeletal muscle)
- COL6A2 (collagen type VI alpha 2 chain)
- LAMA2 (laminin subunit alpha 2)
- NEB (nebulin)
- PLEC (plectin)
- RYR1 (ryanodine receptor 1)
- DYSF (dysferlin)
- TCAP (titin-cap)
- AIFM1 (apoptosis inducing factor mitochondria associated 1)
- KLHL41 (kelch like family member 41)
- TNPO3 (transportin 3)
- MAP3K20 (mitogen-activated protein kinase kinase kinase 20)
- LIMS2 (LIM zinc finger domain containing 2)
- LMOD3 (leiomodin 3)
- KLHL40 (kelch like family member 40)
- ANO5 (anoctamin 5)
